# BH3 domain binding (GO:0051434)

Organism: Homo sapiens
Source: miEAA, GO Annotations indirect mature

microRNAs (312):
hsa-let-7a-2-3p, hsa-let-7a-5p, hsa-let-7c-5p, hsa-let-7g-3p, hsa-let-7g-5p, hsa-miR-1-3p, hsa-miR-101-3p, hsa-miR-103a-3p, hsa-miR-106b-5p, hsa-miR-1180-3p, hsa-miR-1207-5p, hsa-miR-122-5p, hsa-miR-1226-3p, hsa-miR-1233-5p, hsa-miR-124-3p, hsa-miR-1249-5p, hsa-miR-1251-5p, hsa-miR-125a-5p, hsa-miR-125b-5p, hsa-miR-126-3p, hsa-miR-1264, hsa-miR-1265, hsa-miR-1273h-5p, hsa-miR-128-3p, hsa-miR-1284,
hsa-miR-1287-3p, hsa-miR-1289, hsa-miR-132-3p, hsa-miR-1321, hsa-miR-133a-3p, hsa-miR-133b, hsa-miR-135a-5p, hsa-miR-136-5p, hsa-miR-139-5p, hsa-miR-141-3p, hsa-miR-143-3p, hsa-miR-144-3p, hsa-miR-1469, hsa-miR-148a-3p, hsa-miR-148b-3p, hsa-miR-148b-5p, hsa-miR-149-3p, hsa-miR-151a-3p, hsa-miR-153-3p, hsa-miR-15a-3p, hsa-miR-15a-5p, hsa-miR-15b-5p, hsa-miR-16-1-3p, hsa-miR-16-5p, hsa-miR-17-5p,
hsa-miR-181a-5p, hsa-miR-181b-5p, hsa-miR-181c-5p, hsa-miR-181d-5p, hsa-miR-182-5p, hsa-miR-183-5p, hsa-miR-184, hsa-miR-186-5p, hsa-miR-18a-5p, hsa-miR-1909-3p, hsa-miR-190b-5p, hsa-miR-1913, hsa-miR-1915-3p, hsa-miR-1915-5p, hsa-miR-192-5p, hsa-miR-193a-3p, hsa-miR-193b-3p, hsa-miR-195-5p, hsa-miR-196b-5p, hsa-miR-197-5p, hsa-miR-1972, hsa-miR-1976, hsa-miR-198, hsa-miR-200a-3p, hsa-miR-200b-3p,
hsa-miR-200c-3p, hsa-miR-204-5p, hsa-miR-205-5p, hsa-miR-206, hsa-miR-20a-5p, hsa-miR-20b-5p, hsa-miR-21-5p, hsa-miR-211-3p, hsa-miR-211-5p, hsa-miR-214-3p, hsa-miR-215-5p, hsa-miR-218-5p, hsa-miR-224-5p, hsa-miR-23b-3p, hsa-miR-24-2-5p, hsa-miR-26a-1-3p, hsa-miR-26a-5p, hsa-miR-26b-5p, hsa-miR-296-3p, hsa-miR-298, hsa-miR-29a-3p, hsa-miR-29b-3p, hsa-miR-29c-3p, hsa-miR-302b-3p, hsa-miR-30a-5p,
hsa-miR-30b-3p, hsa-miR-30b-5p, hsa-miR-30c-2-3p, hsa-miR-30c-5p, hsa-miR-30d-5p, hsa-miR-3120-3p, hsa-miR-3127-5p, hsa-miR-3132, hsa-miR-3150b-3p, hsa-miR-3153, hsa-miR-3154, hsa-miR-3165, hsa-miR-3179, hsa-miR-3184-3p, hsa-miR-32-5p, hsa-miR-320a-3p, hsa-miR-320b, hsa-miR-320c, hsa-miR-320d, hsa-miR-324-3p, hsa-miR-324-5p, hsa-miR-326, hsa-miR-339-3p, hsa-miR-33b-5p, hsa-miR-34a-3p,
hsa-miR-34a-5p, hsa-miR-34b-3p, hsa-miR-34b-5p, hsa-miR-34c-5p, hsa-miR-3605-5p, hsa-miR-361-3p, hsa-miR-3619-3p, hsa-miR-363-5p, hsa-miR-3652, hsa-miR-365a-3p, hsa-miR-3671, hsa-miR-3679-3p, hsa-miR-3688-5p, hsa-miR-3689a-3p, hsa-miR-3689b-3p, hsa-miR-3689c, hsa-miR-3690, hsa-miR-371a-5p, hsa-miR-371b-5p, hsa-miR-372-5p, hsa-miR-373-5p, hsa-miR-375-3p, hsa-miR-376c-3p, hsa-miR-3919, hsa-miR-3940-3p,
hsa-miR-4257, hsa-miR-4270, hsa-miR-429, hsa-miR-4292, hsa-miR-4293, hsa-miR-4308, hsa-miR-4313, hsa-miR-4328, hsa-miR-4429, hsa-miR-4430, hsa-miR-4436b-3p, hsa-miR-4441, hsa-miR-4451, hsa-miR-4452, hsa-miR-4467, hsa-miR-4468, hsa-miR-4474-5p, hsa-miR-448, hsa-miR-449a, hsa-miR-449b-3p, hsa-miR-4505, hsa-miR-4510, hsa-miR-451a, hsa-miR-455-3p, hsa-miR-4632-5p,
hsa-miR-4650-5p, hsa-miR-4651, hsa-miR-4676-5p, hsa-miR-4685-5p, hsa-miR-4689, hsa-miR-4691-3p, hsa-miR-4709-3p, hsa-miR-4710, hsa-miR-4711-5p, hsa-miR-4722-3p, hsa-miR-4728-5p, hsa-miR-4736, hsa-miR-4739, hsa-miR-4749-3p, hsa-miR-4756-5p, hsa-miR-4763-3p, hsa-miR-4764-5p, hsa-miR-4773, hsa-miR-4776-5p, hsa-miR-4779, hsa-miR-4784, hsa-miR-4804-5p, hsa-miR-484, hsa-miR-491-5p, hsa-miR-494-3p,
hsa-miR-495-3p, hsa-miR-497-5p, hsa-miR-5000-5p, hsa-miR-502-5p, hsa-miR-503-5p, hsa-miR-504-5p, hsa-miR-512-5p, hsa-miR-518a-5p, hsa-miR-5193, hsa-miR-5197-3p, hsa-miR-519d-3p, hsa-miR-520a-5p, hsa-miR-525-5p, hsa-miR-545-5p, hsa-miR-5586-3p, hsa-miR-5682, hsa-miR-5684, hsa-miR-5688, hsa-miR-575, hsa-miR-5787, hsa-miR-582-5p, hsa-miR-587, hsa-miR-596, hsa-miR-608, hsa-miR-6081,
hsa-miR-6127, hsa-miR-6129, hsa-miR-6130, hsa-miR-6133, hsa-miR-615-3p, hsa-miR-616-5p, hsa-miR-630, hsa-miR-6508-5p, hsa-miR-660-3p, hsa-miR-661, hsa-miR-6721-5p, hsa-miR-6722-3p, hsa-miR-6727-3p, hsa-miR-6732-5p, hsa-miR-6733-5p, hsa-miR-6735-5p, hsa-miR-6739-5p, hsa-miR-6745, hsa-miR-6747-3p, hsa-miR-6749-3p, hsa-miR-6752-5p, hsa-miR-6753-5p, hsa-miR-6754-5p, hsa-miR-6755-5p, hsa-miR-6756-5p,
hsa-miR-6757-5p, hsa-miR-6758-5p, hsa-miR-6766-5p, hsa-miR-6770-3p, hsa-miR-6770-5p, hsa-miR-6771-3p, hsa-miR-6778-3p, hsa-miR-6778-5p, hsa-miR-6779-5p, hsa-miR-6780a-5p, hsa-miR-6783-5p, hsa-miR-6785-5p, hsa-miR-6791-3p, hsa-miR-6791-5p, hsa-miR-6797-5p, hsa-miR-6799-5p, hsa-miR-6825-5p, hsa-miR-6829-3p, hsa-miR-6836-3p, hsa-miR-6837-5p, hsa-miR-6838-3p, hsa-miR-6841-3p, hsa-miR-6842-3p, hsa-miR-6842-5p, hsa-miR-6856-5p,
hsa-miR-6858-3p, hsa-miR-6858-5p, hsa-miR-6871-3p, hsa-miR-6873-5p, hsa-miR-6879-5p, hsa-miR-6880-5p, hsa-miR-6883-5p, hsa-miR-6894-5p, hsa-miR-7-5p, hsa-miR-708-5p, hsa-miR-7106-5p, hsa-miR-7110-5p, hsa-miR-7150, hsa-miR-7152-3p, hsa-miR-7153-3p, hsa-miR-7159-3p, hsa-miR-744-5p, hsa-miR-761, hsa-miR-766-3p, hsa-miR-767-5p, hsa-miR-7702, hsa-miR-7843-5p, hsa-miR-7854-3p, hsa-miR-8065, hsa-miR-8067,
hsa-miR-8071, hsa-miR-8080, hsa-miR-876-3p, hsa-miR-877-5p, hsa-miR-892b, hsa-miR-9-5p, hsa-miR-922, hsa-miR-92a-3p, hsa-miR-92b-3p, hsa-miR-93-5p, hsa-miR-96-5p, hsa-miR-98-5p
